regulation of ERK1 and ERK2 cascade (GO:0070372)
Caenorhabditis elegans, WormEnrichr library Coexpression Predicted GO Biological Process 2018

Set type: genes predicted for the term from their co-expression with genes already linked to it

Genes (135):
let-805, tom-1, mgl-2, pat-2, myo-1, egl-19, lin-2, nkb-3, clip-1, lin-14, feh-1, unc-96, trak-1, eff-1, gon-1, kin-29, che-3, deb-1, unc-103, gpa-17, let-756, egl-44, cccp-1, Y70G10A.3, twk-18,
nep-2, lin-59, plc-1, tax-6, mef-2, kcc-2, unc-73, mrp-1, fbl-1, unc-70, egl-10, saeg-1, gid-2, sem-4, jph-1, nlg-1, unc-43, unc-14, pgp-10, egl-15, pdfr-1, dyc-1, acy-1, kin-36, ncr-1,
kin-2, C04E12.4, slo-1, snf-12, unc-82, abts-3, unc-44, ist-1, exc-7, tnt-4, plx-2, hlh-11, rbc-1, unc-13, nhl-1, gcy-28, ceh-18, avr-15, snf-3, acy-3, fut-8, frm-1, lat-2, pde-4, unc-83,
rpm-1, dep-1, camt-1, vha-5, lfe-2, pat-12, mca-2, cca-1, eps-8, tni-4, hif-1, vab-10, dlk-1, kgb-1, ccch-1, R07E3.1, tat-2, exc-5, bar-1, uig-1, hda-4, unc-49, sma-9, vhp-1, unc-68,
aex-3, unc-36, ras-1, slo-2, sma-10, atgp-1, nhr-3, gbb-1, unc-80, snf-11, F43B10.1, Y42A5A.1, lin-18, gpcp-1, F21D12.3, ace-1, aat-5, unc-89, bug-1, gap-1, mlk-1, ZC190.4, unc-9, frm-3, unc-53,
ace-2, twk-8, sta-2, soc-2, sulp-8, gtl-1, tpa-1, egl-8, ipp-5, F54D1.6
